Idiopathic hypogonadotropic hypogonadism
Homo sapiens, DisGeNET, curated associations

UMLS: C0342384
Class: Disease or Syndrome

Associated genes (18):
- GNRHR (gonadotropin releasing hormone receptor): score 1.00; CTD, GENOMICS_ENGLAND, UNIPROT; 12 papers
- FGFR1 (fibroblast growth factor receptor 1): score 0.50; GENOMICS_ENGLAND; 1 papers
- TAC3 (tachykinin precursor 3): score 0.44; GENOMICS_ENGLAND; 1 papers
- TACR3 (tachykinin receptor 3): score 0.44; GENOMICS_ENGLAND; 1 papers
- POLR3B (RNA polymerase III subunit B): score 0.40; CTD; 0 papers
- GNRH1 (gonadotropin releasing hormone 1): score 0.38; CTD; 1 papers
- CHD7 (chromodomain helicase DNA binding protein 7): score 0.34; GENOMICS_ENGLAND; 1 papers
- WDR11 (WD repeat domain 11): score 0.34; CTD; 0 papers
- AXL (AXL receptor tyrosine kinase): score 0.31; CTD; 0 papers
- FGF17 (fibroblast growth factor 17): score 0.31; CTD; 0 papers
- SRA1 (steroid receptor RNA activator 1): score 0.31; CTD; 0 papers
- CCDC141 (coiled-coil domain containing 141): score 0.31; CTD; 0 papers
- DUSP6 (dual specificity phosphatase 6): score 0.30; CTD; 0 papers
- SEMA3E (semaphorin 3E): score 0.30; CTD; 0 papers
- FLRT3 (fibronectin leucine rich transmembrane protein 3): score 0.30; CTD; 0 papers
- IL17RD (interleukin 17 receptor D): score 0.30; CTD; 0 papers
- SPRY4 (sprouty RTK signaling antagonist 4): score 0.30; CTD; 0 papers
- FEZF1 (FEZ family zinc finger 1): score 0.30; CTD; 0 papers
